H3 histones (H3)
Homo sapiens, HGNC gene groups

Histone H3 is one of the five main histone proteins involved in the structure of chromatin in eukaryotic cells. Featuring a main globular domain and a long N-terminal tail, H3 is involved with the structure of the nucleosomes of the 'beads on a string' structure. Histone proteins are highly post-translationally modified however Histone H3 is the most extensively modified of the five histones. The term 'Histone H3' alone is purposely ambiguous in that it does not distinguish between sequence variants or modification state. Histone H3 is an important protein in the emerging field of epigenetics, where its sequence variants and variable modification states are thought to play a role in the dynamic and long term regulation of genes. References: PMID:36180920.

Identifier: HGNC group 1938
Parent terms: subgroup of Histones

Members (23):
H3-7, H3C3, H3C13, H3-4, H3Y2, H3C15, H3C11, H3C12, H3-5, H3C8, H3C10, H3C9P, H3-3A, H3C1, H3C7, H3-3B, H3C2, H3C6, H3C4, CENPA, H3C14, H3Y1, H3C5P
